Organism: Homo sapiens
Source: Enrichr library Jensen TISSUES
Set type: genes or proteins expressed in a tissue or cell type
Resource: http://tissues.jensenlab.org/

Genes (118):
- RPL7A (ribosomal protein L7a)
- RPL3 (ribosomal protein L3)
- GNG12 (G protein subunit gamma 12)
- DCN (decorin)
- STMN2 (stathmin 2)
- TUBA1B (tubulin alpha 1b)
- FLNA (filamin A)
- TUT1 (terminal uridylyl transferase 1, U6 snRNA-specific)
- APOD (apolipoprotein D)
- AP2M1 (adaptor related protein complex 2 subunit mu 1)
- TIMP3 (TIMP metallopeptidase inhibitor 3)
- GAPDH (glyceraldehyde-3-phosphate dehydrogenase)
- CFL1 (cofilin 1)
- RFPL4A (ret finger protein like 4A)
- UCHL1 (ubiquitin C-terminal hydrolase L1)
- COL3A1 (collagen type III alpha 1 chain)
- RACK1 (receptor for activated C kinase 1)
- DHCR24 (24-dehydrocholesterol reductase)
- PTGDS (prostaglandin D2 synthase)
- TSC22D1 (TSC22 domain family member 1)
- RPS2 (ribosomal protein S2)
- RPSA (ribosomal protein SA)
- MBP (myelin basic protein)
- KLK3 (kallikrein related peptidase 3)
- DES (desmin)
- COL1A1 (collagen type I alpha 1 chain)
- HLA-B (major histocompatibility complex, class I, B)
- UBC (ubiquitin C)
- COL6A1 (collagen type VI alpha 1 chain)
- RPL13A (ribosomal protein L13a)
- NDRG4 (NDRG family member 4)
- HSPD1 (heat shock protein family D (Hsp60) member 1)
- TUBB2A (tubulin beta 2A class IIa)
- ALDOA (aldolase, fructose-bisphosphate A)
- HSP90AA1 (heat shock protein 90 alpha family class A member 1)
- ANXA6 (annexin A6)
- RPL7 (ribosomal protein L7)
- RPS6 (ribosomal protein S6)
- HLA-C (major histocompatibility complex, class I, C)
- IGF2 (insulin like growth factor 2)
- HLA-DQA1 (major histocompatibility complex, class II, DQ alpha 1)
- HSPG2 (heparan sulfate proteoglycan 2)
- NDRG2 (NDRG family member 2)
- HSPA1A (heat shock protein family A (Hsp70) member 1A)
- HGSNAT (heparan-alpha-glucosaminide N-acetyltransferase)
- P4HB (prolyl 4-hydroxylase subunit beta)
- TUBB4A (tubulin beta 4A class IVa)
- SMARCA5 (SNF2 related chromatin remodeling ATPase 5)
- SPON2 (spondin 2)
- CALM2 (calmodulin 2)
- DNAJB1 (DnaJ heat shock protein family (Hsp40) member B1)
- MPZ (myelin protein zero)
- TAGLN (transgelin)
- RHOA (ras homolog family member A)
- COL4A2 (collagen type IV alpha 2 chain)
- RPL4 (ribosomal protein L4)
- COL1A2 (collagen type I alpha 2 chain)
- VIM (vimentin)
- HSP90AB1 (heat shock protein 90 alpha family class B member 1)
- FTH1 (ferritin heavy chain 1)
- ZFP36 (ZFP36 zinc finger CCCH-type)
- C1S (complement C1s)
- NR4A1 (nuclear receptor subfamily 4 group A member 1)
- AKAP12 (A-kinase anchoring protein 12)
- RPL13 (ribosomal protein L13)
- JUN (Jun proto-oncogene, AP-1 transcription factor subunit)
- DYNC1H1 (dynein cytoplasmic 1 heavy chain 1)
- SPTAN1 (spectrin alpha, non-erythrocytic 1)
- GNAS (GNAS complex locus)
- PLP1 (proteolipid protein 1)
- ATP6V0A1 (ATPase H+ transporting V0 subunit a1)
- AQP1 (aquaporin 1 (Colton blood group))
- KLK2 (kallikrein related peptidase 2)
- ACTA2 (actin alpha 2, smooth muscle)
- CLU (clusterin)
- TUBB2B (tubulin beta 2B class IIb)
- TUBA1A (tubulin alpha 1a)
- DDX5 (DEAD-box helicase 5)
- HSPA8 (heat shock protein family A (Hsp70) member 8)
- GFAP (glial fibrillary acidic protein)
- B2M (beta-2-microglobulin)
- MTCH1 (mitochondrial carrier 1)
- RPL15 (ribosomal protein L15)
- QKI (QKI, KH domain containing RNA binding)
- SPOCK2 (SPARC (osteonectin), cwcv and kazal like domains proteoglycan 2)
- PSAP (prosaposin)
- TTN (titin)
- UBE2V1 (ubiquitin conjugating enzyme E2 V1)
- SLC25A6 (solute carrier family 25 member 6)
- EEF1A1 (eukaryotic translation elongation factor 1 alpha 1)
- HLA-A (major histocompatibility complex, class I, A)
- CD81 (CD81 molecule)
- MAGED2 (MAGE family member D2)
- SNRPN (small nuclear ribonucleoprotein polypeptide N)
- TPT1 (tumor protein, translationally-controlled 1)
- FN1 (fibronectin 1)
- SPARC (secreted protein acidic and cysteine rich)
- GLUL (glutamate-ammonia ligase)
- RPS3 (ribosomal protein S3)
- ACTB (actin beta)
- COL6A2 (collagen type VI alpha 2 chain)
- EIF4G2 (eukaryotic translation initiation factor 4 gamma 2)
- ARHGDIA (Rho GDP dissociation inhibitor alpha)
- TUBB3 (tubulin beta 3 class III)
- BCAR1 (BCAR1 scaffold protein, Cas family member)
- ANXA2 (annexin A2)
- GPM6B (glycoprotein M6B)
- CCN1 (cellular communication network factor 1)
- PLEC (plectin)
- ACTG1 (actin gamma 1)
- TXNIP (thioredoxin interacting protein)
- SPARCL1 (SPARC like 1)
- PRPH (peripherin)
- EIF6 (eukaryotic translation initiation factor 6)
- CSDE1 (cold shock domain containing E1)
- ATP1A1 (ATPase Na+/K+ transporting subunit alpha 1)
- ADH1B (alcohol dehydrogenase 1B (class I), beta polypeptide)
- UBB (ubiquitin B)

Gene set: Nerve
